cellular response to bacterial lipopeptide (GO:0071221)
Homo sapiens, miEAA, GO Annotations indirect mature

microRNAs (86):
- hsa-miR-5001-3p
- hsa-miR-154-5p
- hsa-miR-7703
- hsa-miR-19b-3p
- hsa-miR-125a-3p
- hsa-miR-484
- hsa-miR-335-5p
- hsa-miR-6790-3p
- hsa-miR-6840-3p
- hsa-miR-4325
- hsa-miR-1976
- hsa-miR-612
- hsa-miR-3155b
- hsa-miR-23a-5p
- hsa-miR-4438
- hsa-miR-588
- hsa-miR-939-3p
- hsa-miR-7158-3p
- hsa-miR-365a-5p
- hsa-miR-4635
- hsa-miR-6849-3p
- hsa-miR-6764-5p
- hsa-miR-6860
- hsa-miR-6814-5p
- hsa-miR-6791-3p
- hsa-miR-766-3p
- hsa-miR-1304-3p
- hsa-miR-7151-3p
- hsa-miR-92a-3p
- hsa-miR-363-3p
- hsa-miR-6821-3p
- hsa-miR-4772-3p
- hsa-miR-6736-3p
- hsa-miR-8086
- hsa-miR-508-5p
- hsa-miR-1915-3p
- hsa-miR-1285-3p
- hsa-miR-8052
- hsa-miR-105-5p
- hsa-miR-3934-5p
- hsa-miR-5586-3p
- hsa-miR-101-5p
- hsa-miR-367-3p
- hsa-miR-5571-5p
- hsa-miR-6512-3p
- hsa-miR-3155a
- hsa-miR-6778-3p
- hsa-miR-5189-5p
- hsa-miR-4722-3p
- hsa-miR-4435
- hsa-miR-661
- hsa-miR-764
- hsa-miR-6747-3p
- hsa-miR-562
- hsa-miR-548s
- hsa-miR-4726-3p
- hsa-miR-640
- hsa-miR-19a-3p
- hsa-miR-196a-3p
- hsa-miR-106b-5p
- hsa-miR-378a-5p
- hsa-miR-32-5p
- hsa-miR-4701-5p
- hsa-miR-6890-3p
- hsa-miR-6836-3p
- hsa-miR-4279
- hsa-miR-6787-3p
- hsa-miR-3157-5p
- hsa-miR-6727-3p
- hsa-miR-6720-5p
- hsa-miR-203b-3p
- hsa-miR-150-5p
- hsa-miR-146a-5p
- hsa-miR-4680-5p
- hsa-miR-143-3p
- hsa-miR-3199
- hsa-miR-1228-3p
- hsa-miR-145-5p
- hsa-miR-4755-3p
- hsa-miR-3187-3p
- hsa-miR-92b-3p
- hsa-miR-365b-5p
- hsa-miR-5697
- hsa-miR-6829-3p
- hsa-miR-3187-5p
- hsa-miR-25-3p
